# metanephric cap mesenchymal cell proliferation involved in metanephros development

Organism: Rattus norvegicus
Source: Gene Ontology annotations
Aspect: biological process
Evidence codes: ISO sequence orthology; ISS sequence or structural similarity

The multiplication or reproduction of metanephric cap mesenchymal cells, resulting in the expansion of the cell population. A metanephric cap mesenchymal cell is a mesenchymal cell that has condensed with other mesenchymal cells surrounding the ureteric bud tip.

Genes annotated directly (1):
- Osr1 (odd-skipped related transcription factor 1): involved in, ISS; ISO

Identifier: GO:0090094
Parent terms: is a mesenchymal cell proliferation; is a cell proliferation involved in metanephros development; part of metanephric cap morphogenesis
